# ZNF831 (zinc finger protein 831)

Organism: Homo sapiens
Source: ChEA3 tissue library, heart
Content: genes co-expressed with the factor in samples of this tissue

Co-expressed genes (300):
CCNO, KLHL6, SLC27A2, RSPH6A, AFF3, AK9, POU2F2, PSMD10P3, TUT1, RP11-566K19.9, TG, HABP2, PRSS2, TTC23, ZNF366, KBTBD11, UBXN1, HOXC6, DIP2C-AS1, MYO16, TMEM101, FAF1, ARHGEF18, GPRASP1, RP11-466J24.1,
C10orf90, TGFB3, FERRY3, SH3PXD2B, DSC3, HPS5, C1GALT1P1, MUCL3, PPIAP7, OR2Z1, TATDN2P1, RP11-76E16.2, CTD-2086L14.1, AFG3L2P1, RAD51AP1P1, RP11-434D2.9, MUC6, MTCL1, C1QTNF7, NEU3, POU6F2, TMEM156, CACNA1I, ALOXE3, NOX5,
MYO1H, PRPH, DNASE1, LARP7P3, HSPA7, NEK4, DEFA1, TM4SF4, CDC50B, AP3M1, IL17RB, ERLIN2, FBXO48, AC008072.1, RP13-582O9.6, MUTYH, ANKRD13D, PRSS59P, CFAP97, ADPRS, ZCCHC3, ICAM5, LRRTM4, RP11-506B6.5, SESN3,
AC110926.4, U66059.29, ST8SIA5, HEBP2, PRSS22, RTEL1-TNFRSF6B, SACK1F, SEC14L2, GOLGA6C, DMWD, CCDC144NL, FAM174C, PKD1, OPN4, TOR4A, METTL22, PRPF3, SMG1P7, MAP3K13, HDHD3, EFCAB12, ZNF671, TTC6, TICRR, PRSS3,
SNUPN, AGBL4, ACSM2B, ACSM2A, ADH1A, CNGB1, APOBR, DIO2, GOLGA6L4, MPPED2, CAPN10, TAP2, SLC9A8, REXO1L6P, PSKH1, RAG2, RP11-1212A22.4, DBT, STAB2, DTNA, NADSYN1, REEP1, FAM20A, TTPAL, ATAD3B,
SMARCAL1, PPIAP25, CYP3A5, RP11-5P22.1, RIPK1, ZBTB46, ITGA4, TBCK, PCGF1, MARCHF4, MTF1, WFDC1, PLCB2, GABBR2, SCARA3, LGI4, FHOD1, DMKN, TVP23B, OTUD7B, HLF, DNAJC1, WWP2, ALG1L1P, SEMA7A,
XAF1, CYP17A1, FOXA2, GTF2E2, WDR3, RASEF, AC087499.5, MICALL1, AKIRIN2, UTP11, NSD1, ZNF605, INTS7, RPGR, PKHD1L1, GTF2F1, PKD1P6, AKR1C1, MYO10, KRT8P46, EDC4, CLEC16A, CIRSR, HSBP1, ERCC6,
WDR72, SASH1, GTPBP1, DUT, RIC3, ZMIZ2, SPOCK2, KEAP1, SALL4P5, DIP2A, UVRAG, CHST14, FAM228B, MRPS5, TRAPPC4, ZNF280D, VPS53, E2F7, AKNA, ADCY4, FKBP1A, ALOX12, LRRC8C, IDH3B, NAV2,
MGST1, ZC3H13, KLHL25, STK31, TINCR, CDK16, AGPAT3, RP11-505K9.4, BCL9L, CPVL, BMP1, FGFR2, GRID2, HNRNPL, PLEKHA1, EPN1, RP11-124L9.2, ZNF142, LONP1, PTCH1, EIF3B, SETD5, RBM6, ABCA9, ARID1B,
H3-3B, TRIM8, BAZ2A, ENSA, COL4A6, SLC5A1, HECA, ITPRID2, SLC6A6, SNX20, CHRNB2, SEC14L4, LBX2, RTN4RL2, ADAMTS17, RBP5, RGSL1, NWD1, CYP4F29P, RP4-673D20.3, KRT8P50, RAB3IP, TENM2, GOLM2P1, KRT8P37,
MUCL1, VN1R64P, OR2T34, HDGFL1, OR10G9, KRT8P34, GPR32, DBX1, AC009120.8, CYP4F22, RP11-510M2.4, FAM170A, SYCN, KRT83, SLC25A1P1, RP11-209D20.2, KRT8P21, FEN1P1, KRT8P13, OR2T3, RP11-359P18.7, OR5M7P, RP11-146F11.3, KRT8P42, RPL23AP75,
COL6A5, MARK2P17, AC018442.1, DRC1, WDR87, RP11-578F21.4, NMUR2, FKBP1C, CALHM4, RP11-482L11.1, SLC7A4, GLRA4, HSPA8P5, MCHR1, GPR88, RP11-713H12.2, ZNF596, WNT4, DHRS2, MIA2, RP11-334L9.1, OSM, TRPM8, AMER2, SH2D4B
